Organism: Homo sapiens
Source: Gene Ontology annotations
Aspect: biological process
Evidence codes: IDA direct assay

Genes annotated directly (2):
- MIR15A (microRNA 15a): involved in, IDA (results in movement of mononuclear leukocyte) PMID:23233752
- MIR16-1 (microRNA 16-1): involved in, IDA (results in movement of mononuclear leukocyte) PMID:23233752

Further genes annotated to more specific terms (3):
- CXCL13 (C-X-C motif chemokine ligand 13)
- MIR149 (microRNA 149)
- MIR424 (microRNA 424)

GO term: negative regulation of cell chemotaxis to fibroblast growth factor
Any process that stops, prevents or reduces the frequency, rate or extent of cell chemotaxis to fibroblast growth factor.
Identifier: GO:1904848
Synonyms: down regulation of cell chemotaxis to fibroblast growth factor; down-regulation of cell chemotaxis to fibroblast growth factor; downregulation of cell chemotaxis to fibroblast growth factor
Parent terms: is a negative regulation of cell migration; is a negative regulation of chemotaxis; is a negative regulation of cellular response to growth factor stimulus; is a regulation of cell chemotaxis to fibroblast growth factor
Regulates: negatively regulates cell chemotaxis to fibroblast growth factor
Child terms with annotated genes: negative regulation of endothelial cell chemotaxis to fibroblast growth factor (4)
